Total early-onset cataract
Homo sapiens, Orphanet rare diseases and associated genes

Identifier: ORPHA:98994
Parent terms: is a Early onset non-syndromic cataract

Associated genes (17):
- AGK (acylglycerol kinase): disease-causing germline mutation(s), PMID:22415731 PMID:26622071
- CRYAA (crystallin alpha A): disease-causing germline mutation(s), PMID:16862070
- CRYBB2 (crystallin beta B2): disease-causing germline mutation(s), PMID:21031021
- CRYGB (crystallin gamma B): disease-causing germline mutation(s), PMID:23288985
- DNMBP (dynamin binding protein): disease-causing germline mutation(s) (loss of function), PMID:30290152
- EPHA2 (EPH receptor A2): disease-causing germline mutation(s), PMID:19306328
- FYCO1 (FYVE and coiled-coil domain autophagy adaptor 1): disease-causing germline mutation(s), PMID:26622071
- GCNT2 (glucosaminyl (N-acetyl) transferase 2 (I blood group)): disease-causing germline mutation(s), PMID:21761136 PMID:26622071
- GJA8 (gap junction protein alpha 8): disease-causing germline mutation(s), PMID:17601931
- HSF4 (heat shock transcription factor 4): disease-causing germline mutation(s), PMID:15277496 PMID:16876512
- LEMD2 (LEM domain nuclear envelope protein 2): disease-causing germline mutation(s), PMID:26788539
- LIM2 (lens intrinsic membrane protein 2): disease-causing germline mutation(s), PMID:18596884
- LSS (lanosterol synthase): disease-causing germline mutation(s), PMID:262003412
- MIP (major intrinsic protein of lens fiber): disease-causing germline mutation(s), PMID:17893667
- NHS (NHS actin remodeling regulator): candidate gene tested, (not yet assessed)
- PGRMC1 (progesterone receptor membrane component 1): disease-causing germline mutation(s), PMID:33867527
- SIPA1L3 (signal induced proliferation associated 1 like 3): disease-causing germline mutation(s), PMID:25804400
